Organism: Macaca mulatta
Source: Gene Ontology annotations
Aspect: biological process
Evidence codes: IEA electronic annotation

Genes annotated directly (2):
- OXSR1 (oxidative stress responsive kinase 1): involved in, IEA
- WNK1 (WNK lysine deficient protein kinase 1): involved in, IEA

Further genes annotated to more specific terms (2):
CCL21, CCR7

GO term: chemokine (C-C motif) ligand 21 signaling pathway
The series of molecular signals initiated by the binding of the C-C chemokine CCL21 to its receptor on the surface of a target cell, and ending with the regulation of a downstream cellular process, e.g. transcription.
Identifier: GO:0038116
Synonyms: CCL21-mediated signaling pathway; chemokine (C-C motif) ligand 21 signalling pathway
Parent terms: is a chemokine-mediated signaling pathway
Child terms with annotated genes: CCL21-activated CCR7 signaling pathway (2)
